# methylenetetrahydrofolate dehydrogenase (NADP+) activity

Organism: Escherichia coli K-12
Source: Gene Ontology annotations
Aspect: molecular function
Evidence codes: IBA biological aspect of ancestor; IDA direct assay; IEA electronic annotation

Catalysis of the reaction: (6R)-5,10-methylene-5,6,7,8-tetrahydrofolate + NADP+ = (6R)-5,10-methenyltetrahydrofolate + NADPH.

Genes annotated directly (1):
- folD (bifunctional methylenetetrahydrofolate dehydrogenase/methenyltetrahydrofolate cyclohydrolase): enables, IDA PMID:25988590; IDA PMID:4378935; IEA; IBA

Identifier: GO:0004488
Parent terms: is a oxidoreductase activity, acting on the CH-NH group of donors, NAD or NADP as acceptor
